L-serine transmembrane transporter activity
Homo sapiens, Harmonizome dataset GO Molecular Function Annotations 2023

Catalysis of the transfer of L-serine from one side of a membrane to the other. L-serine is the L-enantiomer of 2-amino-3-hydroxypropanoic acid. (Gene Ontology, GO_0015194)

Link: http://amigo.geneontology.org/amigo/term/GO:0015194
Set type: molecular function
Association: gene-molecular function associations from curated gene annotations
Measurement: association by literature curation

Genes (7):
SERINC5, SFXN1, SLC7A10, SLC1A4, SLC38A2, SLC38A5, SERINC3
